choline metabolic process
Xenopus tropicalis, Gene Ontology annotations

The chemical reactions and pathways involving choline (2-hydroxyethyltrimethylammonium), an amino alcohol that occurs widely in living organisms as a constituent of certain types of phospholipids and in the neurotransmitter acetylcholine.

Identifier: GO:0019695
Synonyms: choline metabolism
Parent terms: is a metabolic process
Aspect: biological process
Evidence codes: IBA biological aspect of ancestor; IEA electronic annotation

Genes annotated directly (2):
- dmgdh (dimethylglycine dehydrogenase): acts upstream of or within, IEA
- enpp6 (ectonucleotide pyrophosphatase/phosphodiesterase 6): acts upstream of or within, IEA | involved in, IBA

Genes annotated directly: involved in, IBA (4):
ache, bche, bchel, LOC100494295
